Organism: Mus musculus
Source: miEAA, miRWalk GO mature

microRNAs (22):
- mmu-miR-346-5p
- mmu-miR-136-5p
- mmu-miR-9-5p
- mmu-miR-33-5p
- mmu-miR-149-5p
- mmu-miR-340-5p
- mmu-miR-297a-5p
- mmu-miR-200a-3p
- mmu-miR-17-5p
- mmu-miR-30e-5p
- mmu-miR-223-3p
- mmu-miR-7b-5p
- mmu-miR-26b-5p
- mmu-let-7b-5p
- mmu-mir-29a
- mmu-miR-425-5p
- mmu-miR-324-3p
- mmu-miR-34b-5p
- mmu-miR-758-3p
- mmu-miR-15a-5p
- mmu-miR-146a-5p
- mmu-miR-124-3p

microRNA set: GO0030331 estrogen receptor binding
